Organism: Drosophila melanogaster
Source: Gene Ontology annotations
Aspect: biological process
Evidence codes: IMP mutant phenotype

Genes annotated directly (1):
- ClC-a (Chloride channel-a): involved in, IMP PMID:25228763

GO term: transepithelial water transport
The directed movement of water (H2O) from one side of an epithelium to the other.
Identifier: GO:0035377
Parent terms: is a water transport; is a epithelial fluid transport
